Relations of Homo sapiens STAT2 in curated interaction databases, through Pathway Commons

STAT2 interacts with AURKA (BioGRID) [PMID 28218735]; CAMK2D (IntAct) [PMID 29426014]; CAPN2 (BioGRID) [PMID 33961781]; CARM1 (BioGRID) [PMID 35831314]; CDH1 (BioGRID) [PMID 25468996]; CREBBP (IntAct/BioGRID/HPRD) [PMID 8848048, 28514442, 28707474, 33961781]; CUL1 (BioGRID) [PMID 31843895]; CXCR4 (HPRD) [PMID 10506573]; DCST1 (IntAct/BioGRID) [PMID 27782195]; DOK4 (IntAct/BioGRID) [PMID 25814554]; DPP9 (IntAct/BioGRID) [PMID 28514442, 33961781]; EGFR (IntAct/BioGRID) [PMID 24658140, 25402006, 31980649]; ELAVL1 (BioGRID) [PMID 19322201]; ELOB (BioGRID) [PMID 35831314]; EP300 (BIND/BioGRID) [PMID 10464260, 15154850, 18678383]; EP400 (IntAct/BioGRID) [PMID 28514442, 33961781]; EPHB4 (IntAct/BioGRID) [PMID 35384245]; ESR2 (BioGRID) [PMID 29509190]; FBXO11 (IntAct/BioGRID) [PMID 28514442, 33961781]; FBXO45 (IntAct/BioGRID) [PMID 28514442, 33961781]; FBXW7 (BioGRID) [PMID 31843895]; FNTA (IntAct/BioGRID) [PMID 21988832]; GAA (IntAct/BioGRID) [PMID 21988832]; GSK3A (BioGRID) [PMID 31843895]; GSK3B (BioGRID) [PMID 31843895].
STAT2 interacts with GYPA (IntAct/BioGRID) [PMID 28514442, 33961781]; HDAC1 (HPRD) [PMID 14645718]; HDGFL3 (BioGRID) [PMID 35831314]; HSP90AA1 (BioGRID) [PMID 22939624]; HSP90AB1 (IntAct) [PMID 22939624]; HSPA4 (BioGRID) [PMID 35831314]; HSPB1 (BioGRID) [PMID 22238643]; IARS2 (IntAct/BioGRID) [PMID 28514442, 33961781]; IFNAR1 (IntAct/BioGRID/HPRD) [PMID 7559568, 8605876, 9121453, 9677371, 12220192, 15356134 and 1 more]; IFNAR2 (IntAct/BioGRID/HPRD) [PMID 9121453, 11786546, 17923090, 28165510, 32092142, 35258551]; INPPL1 (IntAct/BioGRID) [PMID 28514442, 33961781]; INSYN1 (BioGRID) [PMID 33961781]; INSYN2A (IntAct/BioGRID) [PMID 28514442, 33961781]; INTS6 (BioGRID) [PMID 33961781]; IRF9 (BIND/IntAct/BioGRID/HPRD) [PMID 8943351, 9242679, 17923090, 21903422, 24065129, 28514442 and 3 more]; IWS1 (IntAct/BioGRID) [PMID 21988832]; JAK1 (BioGRID/HPRD) [PMID 9020188, 34228987]; JAK2 (HPRD) [PMID 7746328]; KCNJ15 (IntAct) [PMID 31585087]; KLHL10 (IntAct/BioGRID) [PMID 28514442, 33961781]; KPNA1 (IntAct/BioGRID) [PMID 17596301]; KPNA4 (IntAct) [PMID 22810585]; LIPT1 (IntAct/BioGRID) [PMID 26186194, 28514442, 33961781]; MED14 (BioGRID/HPRD) [PMID 12509459]; MYCBP2 (IntAct/BioGRID) [PMID 28514442, 33961781].
STAT2 interacts with NPAS1 (BioGRID) [PMID 33961781]; PARP9 (BioGRID) [PMID 23487038]; PDF (BioGRID) [PMID 33961781]; PFN1 (BioGRID) [PMID 34079125]; PLEKHA4 (BioGRID) [PMID 31091453]; PML (BioGRID) [PMID 25812002]; RBX1 (BioGRID) [PMID 31843895]; RCAN1 (BioGRID) [PMID 22426484]; RIGI (BioGRID) [PMID 32513696]; RPL36 (IntAct) [PMID 31585087]; SELENOO (IntAct/BioGRID) [PMID 28514442, 33961781]; SMAD4 (BioGRID) [PMID 31932471]; SMARCA4 (BioGRID/HPRD) [PMID 12244326]; SMARCC1 (BioGRID) [PMID 12244326]; SMARCC2 (BioGRID) [PMID 12244326]; SMARCE1 (BioGRID) [PMID 12244326]; STAT1 (BIND/IntAct/BioGRID/HPRD) [PMID 8605877, 8621447, 9724754, 10446176, 10490982, 12048190 and 10 more]; STAT3 (IntAct) [PMID 17923090]; STAT6 (BioGRID/HPRD) [PMID 10490982]; TACC1 (IntAct/BioGRID) [PMID 28514442, 33961781]; TAF1 (BIND) [PMID 12808131]; TNIK (IntAct) [PMID 31413325]; TRIM67 (BioGRID) [PMID 36215168]; TRRAP (IntAct/BioGRID) [PMID 28514442, 33961781]; TYK2 (IntAct/BioGRID/HPRD) [PMID 8605877, 32953130, 34521819].
STAT2 interacts with UBR4 (BioGRID) [PMID 23555265]; USP1 (IntAct/BioGRID) [PMID 28514442, 33961781]; USP18 (IntAct/BioGRID) [PMID 28165510, 31836668, 32092142, 35258551, 36753016]; VASP (BioGRID) [PMID 34079125]; XPO1 (BioGRID) [PMID 26673895]; ZNF692 (IntAct/BioGRID) [PMID 28514442, 33961781].
STAT2 is in a complex with IRF9 (IntAct/CORUM) [PMID 8943351, 12040185, 14681455]; STAT1 (IntAct/CORUM) [PMID 8943351, 12039028, 12040185, 14681455]; STAT6 (IntAct) [PMID 12039028, 14681455, 24058793].